Cell type: Stem cell, Gastrointestinal tract, Intestinal Cancer
Species: Homo sapiens
Database: CellMarker 2.0
Cell Ontology: CL:0000034
Papers: Characterization of the intestinal cancer stem cell marker CD166 in the human and mouse gastrointestinal tract. Gastroenterology 2010 (PMID 20826154)
Tissue: Gastrointestinal tract
Condition: Intestinal Cancer

Marker genes (1):
- ALCAM (activated leukocyte cell adhesion molecule): reported as CD166; experiment (PMID 20826154)
